Organism: Gallus gallus
Source: Gene Ontology annotations
Aspect: biological process
Evidence codes: IEA electronic annotation

Genes annotated directly (1):
- SLC19A2 (solute carrier family 19 member 2): involved in, IEA

GO term: pyridoxine transport
The directed movement of pyridoxine into, out of or within a cell, or between cells, by means of some agent such as a transporter or pore. Pyridoxine, 2-methyl-3-hydroxy-4,5-bis(hydroxymethyl)pyridine, is one of the vitamin B6 compounds. Pyridoxal, pyridoxamine and pyridoxine are collectively known as vitamin B6, and are efficiently converted to the biologically active form of vitamin B6, pyridoxal phosphate.
Identifier: GO:0031923
Parent terms: is a organic hydroxy compound transport; is a vitamin B6 transport
